Organism: Mus musculus
Source: miEAA, GO Annotations indirect mature

microRNAs (24):
mmu-let-7b-5p, mmu-miR-101a-3p, mmu-miR-101b-3p, mmu-miR-124-3p, mmu-miR-129-5p, mmu-miR-130a-3p, mmu-miR-136-5p, mmu-miR-19a-3p, mmu-miR-301b-3p, mmu-miR-324-3p, mmu-miR-329-3p, mmu-miR-362-3p, mmu-miR-466d-5p, mmu-miR-466i-3p, mmu-miR-466i-5p, mmu-miR-466k, mmu-miR-466l-5p, mmu-miR-466n-5p, mmu-miR-491-5p, mmu-miR-5101, mmu-miR-592-5p, mmu-miR-669n, mmu-miR-684, mmu-miR-7b-5p

microRNA set: poly(G) binding (GO:0034046)
